Uniparental disomy of 13
Homo sapiens, Enrichr library Rare Diseases GeneRIF Gene Lists

Set type: genes associated with a disease
Resource: https://www.ncbi.nlm.nih.gov/gene/about-generif

Genes (25):
FOXF1, PDGFC, PTPRD, IGF2, MIR34A, CCNE1, KCNQ1OT1, SACS, NTRK1, POR, FOXP2, BRAF, H19, UBE3A, ATP10A, ASXL1, MEST, PRG4, CDKN1A, TP53, TET2, CTNNB1, WT1, GJC2, EZH2
